# nuclear speck

Organism: Sus scrofa
Source: Gene Ontology annotations
Aspect: cellular component
Evidence codes: IBA biological aspect of ancestor; IDA direct assay; IEA electronic annotation; ISS sequence or structural similarity

A discrete extra-nucleolar subnuclear domain, 20-50 in number, in which splicing factors are seen to be localized by immunofluorescence microscopy.

Genes annotated directly (6):
- CCNL2 (cyclin L2): is active in, IEA | located in, IEA
- INPPL1 (inositol polyphosphate phosphatase like 1): located in, IDA PMID:12847108; IEA
- SRSF3 (serine and arginine rich splicing factor 3): is active in, IBA; IEA | located in, IEA
- ZC3H14 (zinc finger CCCH-type containing 14): is active in, IEA | located in, IEA
- MEF2C (myocyte enhancer factor 2C): located in, ISS
- SRSF1 (serine and arginine rich splicing factor 1): is active in, IBA | located in, ISS; IEA

Genes annotated directly: located in, IEA (260):
ABITRAM, ADAMTS4, AK6, AKAP8L, APEX1, API5, ARGLU1, ARL6IP4, ASCC1, ASCC3, ATOH8, ATPAF2, ATXN2L, BARD1, BCAS2, BCLAF1, BMP2K, BNIP3L, BRD1, BRD2, C5H12orf57, CACTIN, CASC3, CBLL1, CCNL1,
CD274, CDC25C, CDC34, CDC40, CDK12, CDK13, CDYL, CHD5, CHTOP, CIRSR, COP1, COPS4, CPSF6, CRNKL1, CRY2, CTR9, CWC15, CWC22, CWC25, DACH1, DDX39A, DDX39B, DDX42, DDX46, DGKQ,
DHX15, DUSP11, DYRK3, DZIP1, EAPP, EFTUD2, EHMT2, ELL, EP400, EPAS1, ETAA1, FANCG, FEV, FIBP, FOXO4, FTO, GADD45A, GCAT, GCNT1, GLI2, GLI3, GLIS2, GPATCH2, GRK5, GSC,
GTF2H4, H2AX, HABP4, HBP1, HDAC4, HDAC5, HEXIM2, HIF1A, HIPK1, HP1BP3, HSBP1, HSF4, HSPB6, IK, ILRUN, ISY1, ITPKC, JADE1, KAZN, KIF22, KLF15, KMT2E, LIMK1, LOC100623639, LOC100737265,
LOC102165761, LOC106504154, LPXN, LUC7L2, LUC7L3, MAML1, MAML2, MAML3, MAPK14, MBD1, METTL3, MRTFB, MSL1, MSX2, MTREX, NCAPG2, NDC80, NEK6, NFATC4, NFKBIZ, NONO, NR0B1, NR1H4, NR2F6, NR4A2,
NRDE2, NRIP1, NSL1, NUGGC, NXF1, OIP5, PABPN1, PAK2, PALB2, PARN, PATL1, PCBP1, PDX1, PHF5A, PHF7, PIAS1, PIAS2, PIAS3, PIN1, PIP5K1A, PLAG1, PNN, POLI, POU4F2, PPIG,
PPIH, PPP1R16B, PPP4R3A, PPP4R3B, PRCC, PRKAA1, PRKAA2, PRP4K, PRPF18, PRPF19, PRPF31, PRPF4, PRPF40A, PRPF40B, PRPF6, PRPF8, PSME4, PSPC1, RADX, RBM11, RBM15, RBM15B, RBM25, RBM27, RBM39,
RBM8A, RING1, RNF34, RNPS1, RSBN1L, RTEL1, S100PBP, SAP18, SARNP, SART1, SART3, SCNM1, SDCBP2, SDE2, SEL1L2, SETD1A, SETD1B, SF3A1, SF3A3, SF3B1, SF3B2, SFMBT2, SFPQ, SGK1, SGO1,
SLU7, SMC4, SMC6, SMNDC1, SMU1, SMURF2, SNRNP40, SNRNP70, SNRPA1, SNW1, SON, SPOP, SPRTN, SREK1, SRP54, SRPK1, SRPK2, SRRM1, SRRM2, SRSF11, SRSF4, STK17A, SYF2, TAF5L, TCF12,
TCF15, TCIM, TCP11L2, TENM1, TERT, TFIP11, THAP7, THOC1, THOC3, THOC6, THRAP3, TIMM50, TMEM179B, TOE1, TRIM69, U2AF1L4, UBASH3A, UNC45A, USH1G, USP36, VIRMA, VPS72, WBP4, WHR1, WRN,
YLPM1, YTHDC1, ZBTB16, ZBTB18, ZC3H18, ZNF106, ZNF217, ZNF446, ZNF821, ZNF830

Genes annotated directly: is active in, IBA (7):
A0A286ZI50, RBM4B, ZC3H13, SRSF9, FAM76A, SRSF12, SRSF7

Genes annotated directly: is active in, IBA | located in, IEA (17):
- AKAP17A (A-kinase anchoring protein 17A)
- ALKBH5 (alkB homolog 5, RNA demethylase)
- FAM76B (family with sequence similarity 76 member B)
- FYTTD1 (forty-two-three domain containing 1)
- HSPB3 (heat shock protein family B (small) member 3)
- PNISR (PNN interacting serine and arginine rich protein)
- POLDIP3 (DNA polymerase delta interacting protein 3)
- PPP1R8 (protein phosphatase 1 regulatory subunit 8)
- RBM14 (RNA binding motif protein 14)
- RMI2 (RecQ mediated genome instability 2)
- SNURF (SNRPN upstream open reading frame)
- SRSF10 (serine and arginine rich splicing factor 10)
- SRSF2 (serine and arginine rich splicing factor 2)
- SRSF5 (serine and arginine rich splicing factor 5)
- TOPORS (TOP1 binding arginine/serine rich protein, E3 ubiquitin ligase)
- TUT1 (terminal uridylyl transferase 1, U6 snRNA-specific)
- U2AF2 (U2 small nuclear RNA auxiliary factor 2)

Genes annotated directly: located in, IEA; ISS (4):
U2AF1, WT1, NR3C1, CSNK1A1

Genes annotated directly: located in, ISS; IEA (4):
EIF4A3 NSRP1 SRY SUMO1

Identifier: GO:0016607
Synonyms: nuclear speckle; nuclear speckles; splicing speckle
Parent terms: is a nuclear ribonucleoprotein granule
